Organism: Homo sapiens
Source: Enrichr library Rare Diseases AutoRIF ARCHS4 Predictions
Set type: genes associated with a disease
Resource: https://amp.pharm.mssm.edu/geneshot/

Genes (200):
THEMIS2, ZC3H12A, RHOG, GNAI2, KLF13, TFEB, EML3, ITGAX, IL17RA, LILRB2, PRKCD, FMNL1, LAPTM5, HCLS1, TYMP, AOAH, AP5B1, CDC42SE1, RPS6KA1, SPI1, SMAP2, APOBR, UNC93B1, RASSF5, MAPKAPK2,
IRF9, ARHGAP25, NADK, NCF1, CCDC88B, AMPD3, GPSM3, CYTH1, CCR1, SBNO2, MGAT1, ARRB2, HLA-B, MYO9B, AKNA, ADGRE5, CRTC2, CTSS, LGALS9, TICAM1, PARP14, SUN2, GMIP, VASP, TCIRG1,
NFKB2, DENND4B, DHX58, ADAM8, RNF19B, NFKBIE, NINJ1, CYBA, TNFAIP8, HELZ2, RELB, PARP12, ALOX5, DENND1C, TRIM25, CTSZ, STX11, OSCAR, RAPGEF1, PIK3AP1, TMC8, LRCH4, ARHGAP4, TLR2, ICAM1,
HLA-A, ARHGAP27, PARP10, CD53, PIK3CD, MYO1G, SIPA1, PIK3R5, IRF7, NLRC5, ARHGAP45, ADCY7, HCK, GPR132, SHKBP1, IL4R, MX2, GRAMD1A, CSK, APBB1IP, CSF2RB, RIN3, PARVG, ARHGEF1, SIGLEC9,
CORO7, CD4, MOB3A, FGR, ARID5A, DOCK8, ADGRE2, TRIM22, DOCK2, ARHGEF2, TEP1, IRF5, SH3BP1, WAS, NCF1C, NBEAL2, ARAP1, ELF4, VSIR, MAN2B1, PLCB2, DOK3, MYO1F, TAP1, TGFB1,
PPM1M, EHD1, PILRA, FBRS, VAV1, ARHGAP9, SECTM1, EMILIN2, ADORA2A, CYTH4, TNFRSF14, TNFAIP2, IL10RA, LCP1, RUNX3, PSD4, NFKB1, GRN, IKZF1, TLR8, RASAL3, ISG20, PTK2B, EFHD2, GRK2,
OGFR, SQOR, NCF1B, ELL, RAC2, LYN, STXBP2, PPP1R18, LILRB1, WIPF1, LITAF, OAS2, NCF2, EHBP1L1, PLEKHO2, STK40, ANXA11, JAK3, LILRB3, SLC15A3, HLA-E, GAK, FERMT3, TYK2, CORO1A,
GBP2, TNIP1, TMC6, PTPRC, TNFRSF1B, LSP1, SELPLG, LCP2, CD40, NCKAP1L, STAT6, GRK6, TRAF1, SASH3, CCR5, IRF1, ARHGAP30, PTPN6, UNC13D, PIM3, BCL3, CD48, PLEKHO1, STAT5A, NOD2

Gene list: Post-transplant lymphoproliferative disease
